Organism: Homo sapiens
Source: ChEA3 tissue library, retina
Content: genes co-expressed with the factor in samples of this tissue

Co-expressed genes (300):
PANK3 C8orf44 ZBTB41 TRAPPC11 ZBTB10 E2F5 RP11-562I5.1 ZNF189 KLHL7 NAA16 FAM76B MASP2 CDH12P2 CCDC39 MTRF1 RBPJ ZNF140 SEPSECS UBE2D1 RBM48 ANKRD49 SLC25A46 PURG TRMT13 ARL5B
CCNT2 PGAP1 SLC10A7 RFX3 EFCAB7 NSUN6 MAP3K7 CPSF6 ZBTB26 RGS17 MED23 CREB1 SLITRK5 RPSAP41 MINDY3 HAUS3 TMEM184C HECTD2 EIF3EP1 ZKSCAN7 KLRA1P TRIM13 CCT6A3P PPIEL NAALAD2
RP4-777O23.3 CIBAR1 TNKS SENP7 OSGEPL1 ZBED8L RP11-611L7.2 MTF2 PHIP TRIM71 SCYL2 CYP2R1 LZIC ZFP37 LZTFL1 TAFA2 ZNF214 ZNF117 NHLRC3 SMARCA5 TFDP2 NKTR BEND7 C14orf39 TRAF6
ZNF84 FUT9 CCDC14 RP11-488L18.6 PLEKHA1 ZNF454 CBR4 ANAPC4 FBXO30 NSUN7 TUBE1 AP1AR RP4-635E18.9 ELMOD2 SLC25A36 YAE1 TRDMT1 TTC14 KBTBD6 RPS4XP16 LRRCC1 ZFYVE16 EDRF1 RP11-3B12.4 NSD3
NPY5R STOX2 PHF20L1 LGR4 TTC23L ABCA11P PTPRQ TDG DNAJC24 TIA1 SNAPC3 PHTF1 GMCL1 SULT1C4 TRMT10A CGGBP1 SPAST TRIM24 MARCKS CEP97 ZFP2 SH3YL1 MOB1B IPMK SMARCAD1
MED28 CNTN5 NRARP COL6A6 ZNF704 FAM149B1 ZC3H12C SNX16 B3GALT1 AC005752.10 SLCO5A1 U2SURP C9orf72 TMEM218 RP3-382I10.7 LRP6 N4BP2 CDCA4P1 MRPS31P4 ABI2 RP11-295P9.13 CHD1 SLC67A2 SREK1 CASD1
NFYB FNBP1L C5 IL17RB AC069282.6 MIER3 ADGRA3 RP11-524C21.1 ZNF22 DHX36 CREBZF DCAF16 TMEM168 CAVIN4 NGLY1 SNX4 PPWD1 FZD5 PDE7A MFN1 SESTD1 GLYATL1P2 CAND1 DPY19L2 ZFP69
RP11-562I5.2 CNOT6 POU3F2 RP11-159H10.1 CFAP206 ING3 PNISR ZNF697 CNTN3 PCDHB3 UHRF2 VASH2 IFT80 DDX59 ZMYM2 TTC21B TEX21P FERRY3 MSS51 C2orf68 RFXAP ZNF184 ETNK1 FAM117B SAMTOR
SPATA31H1 SOX4 RP11-496H1.1 SOS2 PLXNC1 AADAT CCDC112 ASTE1 CCDC34 TAS2R10 RP11-213G2.5 ZC2HC1A FUT4 RNF2 NWD2 SF3B1 SP3 HSD17B7P2 DYNLT2 RP11-248C1.3 CTD-2517O10.5 PRDM10 RBM12B ANKRD20A2P DBR1
MSH4 NEUROG2 ERV3-1 NPY1R SECISBP2 ZNF438 AC011290.5 RNPC3 RBM45 PROKR1 LHX9 ZNF138 SCYL3 P2RY12 SIKE1 C1orf52 ZNF300 SRSF12 ZBTB39 MYO16 PCDHB15 ADGRL2 ZBTB5 FCHO2 KLF12
ZFP62 METTL14 STX6 SNCAIP TIPRL ZSCAN23 PGBD1 UBR5 MARCHF6 ZNF501 LRRTM3 STX7 ZNF311 LDAH PDS5B HNRNPLL H3-3A MMP16 ZRANB2 MAPK8 RP11-480N24.4 SCN3A ENKUR ZNF732 NEK3
LCORL RP11-553K23.2 ZNF572 TRIM33 MYB USP28 SFPQ PTF1A DMTF1 CTAGE7P AC087350.1 SALL4P7 PHOSPHO2 LYSMD1 FAM133B TDRD6 EPHA5 THAP9 RB1CC1 CLK1 TAS2R5 CCDC88A CSRNP3 VIRMA CYP2C8

Transcription factor: THAP2 (THAP domain containing 2)
